# cardiolipin metabolic process

Organism: Mus musculus
Source: Gene Ontology annotations
Aspect: biological process
Evidence codes: IEA electronic annotation; IMP mutant phenotype; ISO sequence orthology

The chemical reactions and pathways involving cardiolipin, 1,3-bis(3-phosphatidyl)glycerol.

Genes annotated directly (3):
- Tafazzin (tafazzin, phospholipid-lysophospholipid transacylase): involved in, IMP PMID:21068380; IMP PMID:26114544
- Mecp2 (methyl CpG binding protein 2): acts upstream of or within, IMP PMID:17237885
- Pnpla8 (patatin-like phospholipase domain containing 8): involved in, IMP PMID:28442572; IEA; ISO

Further genes annotated to more specific terms (8):
Crls1, Lclat1, Tamm41, Ptpmt1, Hadha, Spata18, Pla2g6, Pgs1

Identifier: GO:0032048
Synonyms: cardiolipin metabolism
Parent terms: is a phosphatidylglycerol metabolic process
Child terms with annotated genes: cardiolipin biosynthetic process (5); cardiolipin acyl-chain remodeling (5)
